GO term: protein-tyrosine sulfotransferase activity
Species: Danio rerio
Database: Gene Ontology annotations
Description: Catalysis of the reaction: 3'-phosphoadenosine 5'-phosphosulfate + protein tyrosine = adenosine 3',5'-bisphosphate + protein tyrosine-O-sulfate.
Identifier: GO:0008476
Synonyms: protein-tyrosine sulphotransferase activity
Parent terms: is a sulfotransferase activity; is a catalytic activity, acting on a protein
Aspect: molecular function
Evidence codes: IBA biological aspect of ancestor; IEA electronic annotation; ISS sequence or structural similarity

Genes annotated directly (1):
- tpst1 (tyrosylprotein sulfotransferase 1): enables, IEA; ISS; IBA
